Gene list: Early SARS-CoV-2 Infection Events R-HSA-9772572
Species: Homo sapiens
Database: Enrichr library Reactome 2022
Set type: genes taking part in a curated pathway
Resource: https://reactome.org/download-data

Genes (37):
ACE2, AGRN, BECN1, CHMP2A, CHMP2B, CHMP4B, CHMP4C, CHMP6, CHMP7, CTSL, DDX5, FURIN, GPC1, GPC2, GPC3, GPC4, GPC5, GPC6, HAVCR1, HOXC13, HSPG2, ISCU, MAP1LC3B, NRP1, PIK3C3,
PIK3R4, RB1, RNF103-CHMP3, SDC1, SDC2, SDC3, SDC4, TMPRSS2, UVRAG, VCP, VHL, ZCRB1
